methylated histone binding (GO:0035064)
Caenorhabditis elegans, WormEnrichr library Coexpression Predicted GO Molecular Function 2018

Set type: genes predicted for the term from their co-expression with genes already linked to it

Genes (61):
- alg-2 (Protein argonaute-1)
- ama-1 (DNA-directed RNA polymerase II subunit RPB1)
- ani-1 (Anillin-like protein 1)
- asd-1 (RRM domain-containing protein)
- athp-2 (Bromodomain adjacent to zinc finger domain protein 1A)
- atm-1 (Serine/threonine-protein kinase ATM)
- cam-1 (Tyrosine-protein kinase receptor cam-1)
- cbp-1 (Protein cbp-1)
- cdc-14 (Tyrosine-protein phosphatase cdc-14)
- cdc-25.2 (M-phase inducer phosphatase;M-phase inducer phosphatase cdc-25.2)
- cdl-1 (Histone RNA hairpin-binding protein)
- ced-4 (Cell death protein 4)
- ced-9 (Apoptosis regulator ced-9)
- chd-3 (Chromodomain-helicase-DNA-binding protein 3 homolog)
- cht-1 (putative endochitinase)
- ctr-9 (RNA polymerase-associated protein CTR9)
- cya-1 (G2/mitotic-specific cyclin-A1)
- cyk-4 (Rac GTPase-activating protein 1)
- egl-27 (Egg-laying defective protein 27;GATA-type domain-containing protein)
- ergo-1 (Piwi domain-containing protein;Piwi-like protein ergo-1)
- fcd-2 (FANCD2)
- him-1 (Structural maintenance of chromosomes protein 1)
- hmp-1 (Alpha-catenin-like protein hmp-1;Vinculin)
- hrpa-1 (Heterogeneous nuclear ribonucleoprotein A1)
- htz-1 (Histone H2A.V)
- icp-1 (Inner centromere protein ARK-binding domain-containing protein)
- inx-3 (Innexin-3)
- let-418 (Protein let-418)
- let-526 (ARID domain-containing protein)
- lex-1 (Tat-binding homolog 7)
- lin-35 (Retinoblastoma-like protein homolog lin-35)
- mbk-2 (Dual specificity tyrosine-phosphorylation-regulated kinase mbk-2)
- mes-4 (Histone-lysine N-methyltransferase mes-4)
- pbrm-1 (Bromo domain-containing protein;HMG box domain-containing protein)
- phf-10 (PHD finger protein 10;PHD-type domain-containing protein)
- pig-1 (Maternal embryonic leucine zipper kinase)
- plk-1 (Serine/threonine-protein kinase plk-1)
- pola-1 (DNA polymerase)
- pole-1 (DNA polymerase epsilon catalytic subunit)
- prp-8 (Pre-mRNA-splicing factor 8 homolog)
- rbr-2 (Lysine-specific demethylase rbr-2)
- rgr-1 (Mediator of RNA polymerase II transcription subunit 14)
- scc-1 (Sister chromatid cohesion protein 1)
- scc-3 (Cohesin subunit scc-3)
- set-16 (PHD-type domain-containing protein)
- sftb-1 (Splicing factor 3B subunit 1 domain-containing protein)
- sin-3 (Paired amphipathic helix protein sin-3)
- snrp-200 (U5 small nuclear ribonucleoprotein 200 kDa helicase)
- src-1 (Tyrosine protein-kinase src-1)
- srgp-1 (Rho-GAP domain-containing protein)
- ssl-1 (Helicase ssl-1)
- sup-17 (Disintegrin and metalloproteinase domain-containing protein 10 homolog)
- taf-12 (Transcription initiation factor TFIID subunit 12)
- thoc-2 (THO complex subunit 2)
- tim-1 (Protein timeless homolog)
- trr-1 (Transcription-associated protein 1)
- unc-71 (Disintegrin and metalloproteinase domain-containing protein unc-71)
- vab-1 (Ephrin receptor 1)
- wnk-1 (Serine/threonine-protein kinase WNK)
- wrm-1 (Armadillo repeat-containing protein wrm-1)
- zen-4 (Kinesin-like protein)
